adherens junction
Xenopus tropicalis, Gene Ontology annotations

A cell-cell junction composed of the epithelial cadherin-catenin complex. The epithelial cadherins, or E-cadherins, of each interacting cell extend through the plasma membrane into the extracellular space and bind to each other. The E-cadherins bind to catenins on the cytoplasmic side of the membrane, where the E-cadherin-catenin complex binds to cytoskeletal components and regulatory and signaling molecules.

Identifier: GO:0005912
Synonyms: cell-cell adherens junction
Parent terms: is a cell-cell junction
Child terms with annotated genes: zonula adherens (3); MPP7-DLG1-LIN7 complex (3)
Aspect: cellular component
Evidence codes: IBA biological aspect of ancestor; IEA electronic annotation; ISS sequence or structural similarity

Genes annotated directly (1):
- ctnna2 (catenin alpha 2): located in, ISS; IEA | is active in, IBA

Genes annotated directly: located in, IEA (21):
- nphp1 (nephronophthisis 1 (juvenile))
- ccdc85b (coiled-coil domain containing 85B)
- tmem204 (transmembrane protein 204)
- ccdc85a (coiled-coil domain containing 85A)
- ahi1 (Abelson helper integration site 1)
- cxadr (CXADR, Ig-like cell adhesion molecule)
- frmd5 (FERM domain containing 5)
- xirp1 (xin actin binding repeat containing 1)
- LOC100492058 (tetraspanin-33)
- tnk2 (tyrosine kinase, non-receptor, 2)
- epb41l5 (erythrocyte membrane protein band 4.1 like 5)
- vezt (vezatin, adherens junctions transmembrane protein)
- vsig8 (V-set and immunoglobulin domain containing 8)
- tbcd (tubulin folding cofactor D)
- tmem47 (transmembrane protein 47)
- mpp7 (MAGUK p55 scaffold protein 7)
- tspan33 (tetraspanin 33)
- kifc2 (kinesin family member C2)
- klhl24 (kelch like family member 24)
- ssx2ip (SSX family member 2 interacting protein)
- ccdc85c (coiled-coil domain containing 85C)

Genes annotated directly: located in, IEA | is active in, IBA (15):
afdn ajap1 arvcf cdh1 cdh2 cdh5 ctnna1 ctnnd1 frmd4a frmd4b nectin1 nectin3 pard3 scrib vcl

Genes annotated directly: is active in, IBA (66):
- add1 (adducin 1)
- cdh10 (cadherin 10, type 2 (T2-cadherin))
- cdh11 (cadherin 11)
- cdh12 (cadherin 12, type 2 (N-cadherin 2))
- cdh13 (cadherin 13)
- cdh15 (cadherin 15)
- cdh16 (cadherin 16)
- cdh17 (cadherin 17)
- cdh18 (cadherin 18)
- cdh19 (cadherin 19, type 2)
- cdh20 (cadherin 20)
- cdh22 (cadherin 22)
- cdh24 (cadherin 24)
- cdh26 (cadherin 26)
- cdh3 (cadherin 3)
- cdh4 (cadherin 4)
- cdh6 (cadherin 6)
- cdh7 (cadherin 7)
- cdh8 (cadherin 8)
- cdh9 (cadherin 9, type 2 (T1-cadherin))
- cdhr2 (cadherin related family member 2)
- celsr2 (cadherin EGF LAG seven-pass G-type receptor 2)
- celsr3 (cadherin EGF LAG seven-pass G-type receptor 3)
- ctnnb1 (catenin beta 1)
- ctnnd2 (catenin delta 2)
- dchs2 (dachsous cadherin-related 2)
- erbin (apurinic/apyrimidinic endodeoxyribonuclease 1)
- esam (endothelial cell adhesion molecule)
- ezr (ezrin)
- jcad (junctional cadherin 5 associated)
- jup (junction plakoglobin)
- ldb3 (LIM domain binding 3)
- limd1 (LIM domains containing 1)
- LOC100485014 (merlin)
- LOC100492690 (cadherin-like protein 26)
- LOC101733157 (cadherin-related family member 5)
- LOC116410963
- lrrc1 (leucine rich repeat containing 1)
- lrrc7 (leucine rich repeat containing 7)
- mpp4 (MAGUK p55 scaffold protein 4)
- msn (moesin)
- nectin1l1 (nectin cell adhesion molecule 1 like 1)
- nectin1l2 (nectin cell adhesion molecule 1 like 2 gene 1)
- nectin1l2.2 (nectin cell adhesion molecule 1 like 2 gene 2)
- nectin1l2.3 (nectin cell adhesion molecule 1 like 2 gene 3)
- nectin4 (nectin cell adhesion molecule 4)
- nf2 (NF2, moesin-ezrin-radixin like (MERLIN) tumor suppressor)
- pals1 (protein associated with LIN7 1, MAGUK p55 family member)
- pard3b (par-3 family cell polarity regulator beta)
- pcdh15 (protocadherin-related 15)
- pdlim1 (PDZ and LIM domain 1)
- pdlim3 (PDZ and LIM domain 3)
- pdlim4 (PDZ and LIM domain 4)
- pdlim5 (PDZ and LIM domain 5)
- pgm5 (phosphoglucomutase 5)
- pkp1 (plakophilin 1)
- pkp2 (plakophilin 2)
- pkp3 (plakophilin 3)
- pkp4 (plakophilin 4)
- pof1b (POF1B, actin binding protein)
- rdx (radixin)
- shroom1 (shroom family member 1)
- shroom2 (shroom family member 2)
- shroom3 (shroom family member 3)
- shroom4 (shroom family member 4)
- wtip (WT1 interacting protein)

Further genes annotated to more specific terms (5):
actn1 lin7b lin7a plekha7 lin7c
